Set: SP4
Organism: Homo sapiens
Source: Harmonizome dataset JASPAR Predicted Human Transcription Factor Targets 2025
Set type: transcription factor
Association: target gene-transcription factor associations predicted using known transcription factor binding site motifs
Measurement: association by computational motif search
Sp4 transcription factor.  (NCBI Entrez Gene Database, 6671)
Link: https://ncbi.nlm.nih.gov/gene/6671

Genes (2500):
CPLX1, SYCE3, TAF4, PASD1, PPP2R5C, TESMIN, RNASE7, RNF213, NOVA2, IGLON5, ARRDC1, CAMK2G, ZNF512B, TSPYL2, BAIAP2L1, MAP3K15, R3HDM4, LEPROT, LMBR1, CARM1, GSDMA, KCNH8, PLXNB2, RFLNA, GAREM2,
PMM1, HIPK2, TMEM240, ADNP, NAA38, BSG, ZXDC, PKDCC, CSNK2A2, NXN, CHD3, ZBTB7A, LHFPL3, KIFC2, ADCY8, FBXO11, GRID1, TRABD2B, PPP2R3B, SALL1, PRCD, NETO1, TMEM253, LMNA, RORA,
MRPL23, IRF2BP2, ASMTL, USP34, PRDM15, PLPP2, MGAT4B, PLPPR3, MEX3D, COMMD3-BMI1, SLC45A4, TVP23C-CDRT4, CPTP, IQUB, UBE2L5, KAT2B, GSDMD, PHF7, GRTP1, CNIH3, ZNF579, RIMS4, AGRN, MEX3A, PTPRH,
RUNX1, UCMA, FOXA2, PRDM16, SALL3, UPP2, SF1, AKT3, CTCFL, CUL3, LTBP3, FAM78B, PRKD2, GRIK5, CCDC110, NPRL3, ECHS1, CCDC188, SPAM1, INTS11, CELF6, CAPZB, SRMS, PTPN12, CUEDC1,
RBPMS2, CCDC92B, ZBTB7B, STK39, CLSTN1, TMEM132C, SLC6A8, KDM2A, IGF2BP2, WDR45B, RANBP9, TSC22D1, TBKBP1, JAZF1, CACNG4, BCORL1, EML3, CAMK2N1, ACVR1, TGIF2-RAB5IF, ZCCHC14, NOC2L, CLMN, VGF, NAT16,
BHLHA15, KCNJ10, GDNF, LRP5, SAMD1, KCNQ1, KAT6A, DNMT3L, DMRTC1, KREMEN2, NR2F6, DIRAS1, BACH2, ZFP41, KLF16, PLD5, F8A2, EZR, PRKCA, CRHR1, CACNA1H, CAMK2N2, PIANP, PHRF1, CYB5R1,
BEND7, SAMD14, TMEM164, PRAME, ANKH, ZNF618, SATB1, TTLL8, ZFPM1, KCNK9, NOVA1, ARPIN-AP3S2, ENAH, RNF170, JPH4, NR1H2, SRCIN1, ATXN2, PHF21A, FNDC10, ANO7, MACF1, ATP6V1E2, MED13L, ADAMTS2,
WEE2, DENND11, REV3L, CIMAP1A, ETF1, KCNQ2, TMEM276, CARD19, TMEM40, GATAD2B, PRICKLE4, F8A1, MSI1, PDZD4, MAX, TUT4, SLC8A2, PDE8B, FASN, CDC42BPB, MAGEA9B, TSHZ3, MLLT6, RNF228, PWWP2B,
PKN1, TULP4, TIMP2, BRD1, ZNRF3, TEX9, AXIN1, FOXF2, VEZF1, SPNS1, GRK5, ZNF319, SHANK1, PXDN, SUMO2, DOK7, MRPL41, RAI2, METRNL, CASKIN1, RNF38, SKIL, AGO2, POLR1D, STX1B,
LHX4, PPAN-P2RY11, KLF3, MEIS3, SDC3, CACNA1B, TEAD3, PRRX2, ZNF367, B3GAT1, SAE1, SOWAHC, MPP3, ALPL, RNF208, SMURF1, APCDD1, ARPC4-TTLL3, RREB1, LRRC37A3, MAP4K2, TRIM17, SMIM24, FAM174C, MAP3K21,
IRX2, PIWIL1, PDE9A, ZNF395, CDKN1C, H4C15, KDM7A, SLCO3A1, PPP1R15B, KMT2C, KIF26A, CHMP1A, SPATA33, FXYD6-FXYD2, ZBTB44, KIF12, MXD4, POGZ, FGD1, RGS11, KLF4, AUTS2, DOC2B, EPHB4, ZFP28,
NR6A1, KCNK3, SLC25A23, QTGAL, MLXIPL, GAL3ST3, SHC2, SCO2, UBR5, ANKRD9, ZNF865, POU4F2, LRIG1, TRIM62, HID1, APBB2, GABRD, TNFRSF13C, CRB2, MIER2, PODNL1, GIGYF1, AMMECR1L, CACNG7, BACE2,
CCDC112, CARD11, C2CD4C, PDLIM7, POU3F2, FA2H, BRAF, TCEA2, BRINP1, CTNNBIP1, CD99, ULK1, BMP1, EPHA1, CCNI, SLIT3, EIF4G3, SND1, SGSH, XKR6, GSE1, DUSP8, TBC1D10A, CAMTA1, MSRB2,
KLHL17, CHRM4, SCD5, DRD4, MAGED4B, FZD2, LIN28A, ARSD, LRRC4B, MAGEA2, TBC1D5, TFAP4, SEPTIN10, RNF103, SPATA6, GSG1L, INO80, P3H3, CACNB4, SCMH1, NPHP3, VAMP2, BMP8B, LRRC73, PUSL1,
SMIM10L2B, MTUS2, GOLGA6L1, WNT4, ZSWIM6, MEIS2, SLC22A31, PKMYT1, NOG, NEMP1, CNNM4, GALNT9, TRAF3, ATP5ME, JAKMIP1, SPRN, WWC3, VEGFC, MTSS2, HLA-DMA, KDELR2, MLLT1, KSR2, SACK1G, RAB6B,
RASGRP2, PRKD3, LY6H, EGR3, SPRED2, SYP, SOX18, FOXI3, FZD7, ADCK5, PDGFB, ZNF703, DIP2C, SLC66A2, NOTCH3, GNB1, RPS6KA1, EFNB2, BCL11A, SLC66A3, GAS6, DNPEP, STUM, SLC2A4RG, CDH23,
CYP46A1, HIF3A, GABBR1, UBTD2, CEP72, LDOC1, SMIM29, ARHGAP22, ST6GALNAC4, STON1-GTF2A1L, PPP2R2C, CSMD2, SPPL3, FBXO2, PSIP1, TGFB1, ELOVL1, HES5, PRKX, SHISA7, LINC02893, ENOX1, RFX4, FBXL4, GNAQ,
NPAS2, HOOK3, ZC3H12C, IHH, NELFA, TTYH3, RNASEH1, SRRM3, ZNF362, B4GALT5, TBC1D10B, PAH, DVL1, SLC18A3, CNRIP1, ELF4, DBNDD1, SP3, FBN3, SMIM44, NSMF, BRAT1, PARD6G, UNC13D, INSYN2A,
FOXF1, N4BP2L1, CLCF1, NUDT14, PARD3, CERS1, SMG6, CSMD1, TRNP1, HOXD10, UBA3, RFNG, INSYN1, FOXE3, PBX2, GATA2, FAM131C, CELSR1, ZBTB21, AFF4, ZBTB20, CDK9, RILPL1, SLC25A1, LPCAT1,
CHML, NDST2, SLC25A29, PURG, WRN, SLC16A2, PPDPF, CUX1, TRIB2, ENTPD8, MDGA2, POU6F1, SLC25A6, FOXC1, RGS19, OPRL1, DAGLA, JAG2, ANO1, BOLA2B, SLC12A7, SUSD4, HS3ST5, ASTN1, ZKSCAN2,
EPN1, ZNF160, ZBTB34, GNG4, FUOM, NTF3, TPT1, NRARP, SBNO2, HP1BP3, ARSA, ANKS1B, NHSL1, MARCHF4, ADRB1, GRIFIN, CERK, GDF7, ZIC5, CSAG3, PUS1, SLC5A3, CHEK2, PLCD3, KANK2,
CYS1, RIPK2, TAFA5, SSH2, NRTN, SEMA4D, TMEM121B, CRTAC1, IFNGR2, PINX1, ZNF611, CNOT6, ZFR, CACNG8, USH1G, TMEM65, DCAF12L2, RHBDL3, MAGEA10, CHD6, CADM4, WDFY1, EN2, PATL1, GPR137B,
GREB1L, CANT1, EOLA2, UTP18, CDC25B, TSPY10, SCT, PPP1R16A, CCNF, PATZ1, IGF1R, GLUL, KPNA3, CKB, GNG8, COX20, LOXL4, UBL4A, TMEM163, PRICKLE1, CORO1B, KHDRBS3, NR1D2, RFX3, CREBBP,
SURF1, NKX6-2, NALF2, DYNC1LI1, ZNFX1, NOL4L, PHF12, CRYZ, TYW3, KIF13B, SEPHS1, DLG5, TP53I11, TUBB4A, ZC3H7A, ADCY5, CASK, RASA2, WDR47, PRR18, PPP3CB, NCOR2, DOCK6, YPEL4, PLEKHA7,
SPAG9, PFN1, FYN, DPF1, ALX3, MYL11, ATP13A2, SESTD1, TTC7B, VSTM5, TWSG1, PSCA, HERC4, CCSAP, FOXH1, NACC2, MARCKSL1, MYO19, NANOS1, MLLT3, UBE2J2, STUB1, MAPK11, SERTAD2, ERBB3,
PRKCSH, NUTM2E, PDGFC, C1RL, TOX2, CENPB, RAPGEF2, VENTX, ENPP1, MMP24OS, TRIP6, DENND5B, SMURF2, MROH1, FBXO41, MEIS1, CHKA, MAN1C1, TCERG1L, FAM193A, SHANK3, PREX1, KIAA1549, KLF12, CRIM1,
PPP1CA, TET3, KLHL25, LRFN1, ACBD4, CEBPA, PID1, ASCL1, CDK2AP1, OAZ2, NUP160, ROCK1, GOLGA6L6, SACK1F, PABIR2, NTRK3, AP1S2, RNF152, NPHS1, SGPP2, ATRNL1, NR3C2, GAS7, GOLGA6L24, CNOT6L,
TNFRSF12A, ZNF516, SMG1, DOCK9, CCDC102A, RGMA, TMEM150C, SH3GLB2, DNAAF9, PPFIA3, FLNC, UAP1L1, RASIP1, ASPHD1, PLCXD1, SQSTM1, ZYX, DYNLL1, ARHGDIG, SH3KBP1, SCRIB, MMD2, PTPRJ, AP1G1, CCKBR,
NGFR, ARHGAP9, SAMD4B, PLA2G12A, NDRG3, CASZ1, PALM, TCF3, SMAD2, NKX2-2, MARCHF10, DUSP16, NATD1, PRSS27, GUCY1A2, XPO7, TPSD1, LMNTD2, SCAF4, CBX7, RTN2, PRKN, KLK6, NPPC, BEAN1,
GPSM1, ZSWIM9, ARHGAP8, GOLGA2, ETNK2, HOMER3, CLYBL, BEND5, SRPK1, KLK8, MFHAS1, GNA13, CXXC4, ZNF347, TRAPPC9, RND2, MMS19, SLC2A1, CCN2, MCF2L, BRD3, ING3, AP5B1, PTPRT, LOC390937,
SHKBP1, GFPT2, PYGO1, PPP1R18, ZNF385A, YPEL3, MAPK9, GOLGA6L2, GPR27, PKP2, FBXL20, NCKAP5L, PDPK1, ZMYM2, TMEM266, LAMA5, PMEPA1, GNL1, RTN4RL2, PLXNA3, KCNIP2, CHD1, MAFA, SEMA3F, NCS1,
PAQR9, SYCE1, FRMD1, DPYSL4, SS18L1, MEF2D, ZMIZ1, WWC2, STK24, HMCN2, ZBTB25, ELAPOR2, CDH4, DUSP9, WDFY3, UNC5C, DPY19L1, MBD6, MTURN, PPP2R5E, SOX11, VPS37D, STRN, CD8A, ITM2C,
RGS9BP, RIMS2, SPPL2A, SETBP1, GDPD5, BCL2, TLE1, KCNMA1, ACAA2, PFKL, ATP11B, KDELR1, B4GALT1, B3GAT2, SH3PXD2A, ST6GALNAC2, ZFTA, ZFP36L2, C2CD2, DNER, SH3BP2, TPBGL, PRPF40A, ADAMTS9, PITPNM2,
ADAMTS5, MAP1S, PSME2, NUAK1, POU2F1, PAFAH1B3, MXRA7, FCHSD1, PRTFDC1, LRRC10B, ASPNAT, CAMK1D, SAMD12, CHKB, ADGRL1, KLHL32, PIAS4, ZFYVE28, SCN5A, CAMSAP2, GOLGA6L10, CDH24, RASA4B, SLC6A20, MYB,
INAFM1, KIF21B, ANKRD52, KRI1, EGLN1, DLGAP4, ARHGEF25, REV1, SLC7A1, GRIN2B, NOTCH2NLB, RBMS1, PTK7, CSAD, ENTREP3, CAMSAP1, NKX2-8, PLXND1, LLGL1, DRAP1, ORAI3, CYFIP1, TBPL2, GPR26, HOXD13,
BRWD3, PRSS22, ANK1, AFDN, PANX2, FAM131B, CDH2, MAN1A1, JMJD7, JMJD7-PLA2G4B, CDHR3, RTL6, RABAC1, TMEM151B, WT1, ESAM, VAT1, GABBR2, RNF157, CSTB, AGAP1, STRN3, ARHGEF17, ONECUT3, SEPTIN5,
TMEM158, ARHGAP23, YARS1, VAX2, ARHGAP12, SLC16A11, CD99L2, SYNC, SLC9A5, BRD7, ABTB1, CEBPB, USP46, DLL4, SLC39A13-AS1, MN1, ACTC1, NECTIN2, KCTD1, PDZD2, UQCR11, MAFK, CFAP99, COX7A1, LZTS1,
HRURF, HCN4, FOXO1, IRX5, RHEB, COBL, SMARCC2, LPIN2, RING1, FIZ1, TTC6, PRR5-ARHGAP8, TPPP, UBE2Q2, KCNA4, RAD21, BEGAIN, ACOT7, FAM20B, ZNF704, MESP1, PJA1, ADCY7, TESK1, MARCHF11,
ZNF652, PDLIM4, TP53INP1, NPTXR, LMTK1, KCNK12, COL20A1, MAPK12, PIGP, H1-0, CACNA2D2, HAPSTR1, DHX58, SCAF1, TXNDC16, TFPI, SSTR3, ARVCF, H3C13, MED26, SCN1B, PTGIS, PEDS1, MZT2A, ALOX5,
HNRNPF, UBL3, SYNJ2, BAHD1, ASF1B, KCNC4, ATP8B3, USF2, AMDHD2, RSF1, PPP6R1, EPS15, EXD3, NOXA1, ZMYND19, TRMT1L, NT5DC3, SLC35E4, FBXL17, TELO2, HDAC5, GCSH, HNRNPL, HEG1, KIF3C,
MDK, PIKFYVE, TLE5, CDK17, CHSY3, TRAPPC3, ADGRG2, DPP9, HS2ST1, AADACL3, GPRIN1, SUV39H2, CD177, CACNB1, CCDC42, HS3ST4, CXCR4, TRERF1, CLCN2, ZCCHC24, CDPF1, DBN1, SEZ6, DECR2, SUSD3,
ATP8A1, ZDHHC21, KIF26B, UACA, OAF, DLGAP3, COL13A1, VSTM2L, HPN, METAP1, DNAJC22, ERFE, INAFM2, DIAPH1, PITPNM3, CTXN1, GOLGA6A, ACKR4, ECI2, PABPC4, PABPC1, SALL4, PCDHB16, GSDME, CBLN3,
LNX2, SYN1, AGPAT3, GBX2, STAU1, SENP3, MMP28, NYNRIN, ITPRIPL2, ZNF232, FOXP1, PPM1J, NEDD4, UBTD1, DCUN1D5, CCDC92, HOXC13, SRRM4, ARFGEF1, ATXN7L3, TNIK, NPY4R2, RAB5A, GLRA1, EHMT1,
ZBTB46, TMEM161B, DENND10, SLITRK3, SRGAP2B, CFAP43, IL11, FGFR3, ADCYAP1R1, LIF, TXN2, AAMDC, CIB2, IDH3A, STAG3, DEGS2, EFNA2, MAGED4, POPDC1, LRRC14, AGTPBP1, WWP1, FAM168A, SLTM, FZD10,
KCNV1, AZIN2, HEBP1, IQSEC1, GRB14, DDX59, RASSF2, PEMT, TPRG1L, CRTC3, CCDC122, SNTG2, BRINP3, DRC4, CACNG6, WASL, HIC1, FLYWCH2, TSPAN31, BRD10, RAP2A, DPYSL2, NRAS, KCNB1, SKIDA1,
LNX1, FSCN1, USHBP1, FLII, IDNK, ABITRAM, ZNF384, DUSP2, TP73, MAPK1, CABLES2, REPS2, ZBTB12, LSM14B, KLHL13, SLC25A37, NELFB, SBNO1, TMEM275, WDR53, ACVR1B, PCDH10, VANGL1, PIAS3, ATP2A1,
MYO1E, COLEC11, PIGZ, CBX2, CHCHD7, PTGES2, WDR86, UTF1, SEMA6B, CLBA1, XKR5, FOXO6, CHST2, SLC27A4, KDSR, SH3D19, DYRK1B, LONP1, EPS8L2, SFPQ, APBB1, INPP5E, SLC39A7, HAPLN4, GATA6,
NADSYN1, TMEM221, LAG3, ERICH1, ABR, EMX2, PIP4K2B, RHOXF2B, RAB22A, AMPH, CDYL2, ADORA1, COX17, SRR, TTC3, ZNRF1, EIF4EBP1, EPOP, CSPG4, MMP11, CBFB, TSPAN9, SP4, HR, AGPAT2,
SOCS6, RARG, DLX2, GIT1, TNS1-AS1, TRPM5, TERT, TMEM187, AP3D1, HSDL2, RNF217, FKBP8, ASTN2, CADPS2, HPCAL4, GRK2, USP25, ANP32A, ATXN7L1, GOLGA6L26, SMAD9, VMAC, WSB2, EMP3, STRN4,
TRIM52, EEIG1, RAB6A, CRMP1, FAM120C, ANKRD10, PLEKHN1, TARS3, ARHGAP17, FBXO33, KCNMB4, ZNF280D, LRRC24, TMEM245, ZDHHC14, CCSER2, SMIM7, HSDL1, DNAAF1, PRKAA1, KRT8, PPP1CC, PUS7, GRSF1, PDE1B,
GPC1, ACRBP, FIGLA, PPP4R1, SEZ6L2, KCNH6, ZNF609, CRYL1, MCFD2, ODAD1, ARHGAP32, PTPN9, RASA3, VCY, SEC14L5, ERGIC1, AKAP17A, LRBA, MAN1A2, FRMD5, ESYT3, ZBTB24, GPR12, DHRS1, ADGRA1,
CEBPD, PROC, UBE2Z, ZNF318, PLEKHM1, E2F1, POC1B-GALNT4, PIERCE1, KCNJ8, AFAP1L1, SAMD11, ITGA5, WNK4, LIN9, SEMA7A, RPL22, BARX2, HES2, TIRAP, CACNA2D1, FBXL16, CPLX3, EFS, TNRC6C, MRGPRE,
PDIA2, MAP2K2, KCND1, GMFG, PNMA6A, U2SURP, MAFB, KCNE5, IGSF21, SYDE2, OBSL1, RASA4, FOXD1, SPRY4, ERN1, PPP4R2, USP39, RTL8B, FCHSD2, SH3RF1, OLFM2, HOXB4, SRSF9, XPO5, LRRTM1,
GPC4, ZDHHC3, RAB28, TEAD2, FBXW7, DISP3, KATNAL1, ITPK1, OPRD1, GALNTL6, GOLGA6L7, NRP1, ADRA2B, VPS37C, PHIP, P2RX2, ZIC2, USP48, SNAP25, MKRN1, SIAH2, CORIN, RRAGD, ZFAND5, GCGR,
VARS1, NCOA3, LDB2, AURKAIP1, VWA1, SLURP2, SHISA5, SDCCAG8, FAXC, PPM1H, TPTE, PNMA3, NAAA, AFG3L2, KDM6B, TRAF6, RAG1, TSPAN2, KHSRP, CDHR5, MEGF9, ADAM12, FBLN5, LGALS12, EBF4,
MTA1, HOXA13, MMP23B, DCLK1, BAD, TMEM50B, FOXM1, TULP3, COL18A1, MBTD1, SELENOO, XYLT1, TRMT61A, MSX1, TRAP1, ZBTB2, MCM7, COL22A1, EBAG9, MYO5B, NCOA6, TGFA, PHOSPHO1, IFT25, SMAGP,
CELSR2, CCBE1, CHD7, RGS10, TNFRSF11A, FZD4, UQCC5, GNAZ, MFGE8, PTPRD, CRTC1, CARS2, F8A3, ECHDC3, TMEM255B, IFNLR1, NEFM, RIBC2, SMC1B, DENND2D, CAMTA2, MRPL11, RRP36, BAMBI, ZC3H4,
FJX1, CBX6, NCMAP, BBLN, DKKL1, TCTA, SOX12, IGF2R, MOB3A, MMGT1, SPATC1L, LRRC38, ACTR1B, CCDC78, ZDHHC13, RNF145, PAQR5, ADAMTS7, NXPH3, CPNE5, ALPK3, ELFN1, GRIN2C, PRPSAP1, TMEM208,
CDIP1, KCTD15, FOXJ2, ELOF1, MRPS6, MAPK15, GSC2, PRR3, ENTPD2, LIN7A, FLRT1, RAPH1, DPP4, BTG1, OPA3, PRPH2, FOXN4, ADAM10, TDRP, SOCS1, WIZ, NUBP2, MINDY4, MATN4, LATS2,
NLK, ZNF296, ARHGAP42, RIMS3, ABHD6, ACSS1, SFRP2, WRAP73, ERBB4, NKRF, PTPMT1, ATP2B1, HLF, PGM3, FLT3, RHBDL1, BACE1, RTL5, PRKCZ, SP5, SERTAD4, COL16A1, GRHL1, MGAT5B, STOM,
GIPC1, SDK1, PIP4K2A, ARHGAP36, PTPRA, REM2, ZSWIM4, GLS2, PTMS, ADGRB2, SLC9A7, R3HDM2, SLC49A3, PSD2, KLF15, VOPP1, ITPR2, ZNF853, ZNF827, COL24A1, SNTA1, PPIB, ZNF7, TLNRD1, PTPN21,
TPM2, BEX2, PNCK, SYPL1, EEF2KMT, TSPAN32, SYNGR1, CHRNA3, ASPHD2, TMEM259, THEMIS2, SLC45A3, GRM2, CD164L2, UBAP2, ATP11A, PTGR3, GATA5, BAZ1B, AK8, NECAB3, MEMO1, CABP7, TMCC3, PLEKHG4B,
FOXO4, PABPN1, B4GALNT3, IGF2BP3, DLGAP1, CTDSP2, TOB1, PLEKHH3, RPL7, CALM3, ZNF503, PLEC, PRXL2C, ZC3HAV1L, EXT1, BCL9L, STARD9, ADAMTSL3, XKR4, TKT, RGS12, POPDC3, IQSEC3, ZNF492, UBE2E1,
CYP26B1, WNT10A, CCM2, ADAMTSL5, BRF1, CAPN5, FAM228B, BRSK2, ARHGEF4, HNRNPDL, SLC66A1, BNIP3, SPINK2, CSGALNACT1, KCNK15, XKR7, SYCN, HSPA8, SNAI3, SH3PXD2B, NHP2, KCNQ4, SUN1, NPC1, BLTP3B,
KIAA1755, THOC7, CHST3, PDS5B, GJD2, AHCYL2, NLGN1, KEAP1, CCNK, BCKDK, KCNK1, CEP131, EVC, IQGAP1, MECOM, CTNS, SPINDOC, NOP9, STKLD1, SHPK, HEATR6, NAT14, LY75-CD302, HCK, ITPKC,
SMC1A, ZHX3, SYT15B, ATP8B2, CIB1, MOSPD1, IRX3, SMPD3, RYK, DNAJB14, TBC1D25, PPEF1, SENP5, CISH, TBL1Y, PKD1, UBE2O, HMX1, CYB5R3, TMEM38A, HAUS7, IRS2, GJB6, DNAJB5, GLI1,
INSM1, XPO6, CENPT, SYNGR4, NTN4, CACNA2D4, GALNT10, FAM47E-STBD1, FBXL3, LRMDA, IGF2BP1, RNF130, SERPINF2, PLEKHD1, EOGT, ILKAP, DDIT3, MED14, EEA1, IER5L, BICC1, ASAP1, B4GALNT1, SOX8, MATN3,
WDR1, FOXD2, TANGO2, LRP12, PURA, CCNO, HOMER1, RAP1GAP, FLVCR2, CDC42BPA, GJD3, OOEP, AKTIP, AFMID, RPS6KL1, PKNOX2, GNA14, CDC34, STX16, ANKRD13B, POLR2H, FAM90A14, TGFB3, BAIAP3, USP32,
CLIC3, H2AC11, ATP5PD, PSMD2, PKP4, DNAJC5, TWIST1, DACT2, B3GNT8, DCTN2, MPPED2, MPZ, HAS2, CARNMT1, EGFL7, MAGI1, NRG3, KLF13, FBH1, SORCS1, SGSM2, SSX4, KIF5C, ODAD2, FXYD7,
SPRING1, KRT86, RNF126, TNNT3, CDK4, HSF5, DHX34, ADRA2C, PDK3, PPP1R9B, PDXK, YBX3, FAM120B, GRIN2D, ST3GAL2, UBXN7, INPP5F, MYL6, ARFRP1, EGLN2, ZBED4, UTRN, KCNG2, NT5C3B, TMEM131L,
USP42, NKD1, GPM6B, CTSD, HOATZ, AFAP1, MCL1, DOCK7, TASOR, MAF, WNK3, SRXN1, HYI, ZNF521, ARHGEF1, OTUD5, ZNF423, NECTIN1, DACH1, PCDH1, DNMT3B, MMS22L, NME3, MBOAT2, PGBD5,
CMTM4, PAXIP1, PLEKHA5, TOB2, COL5A1, ATP5PF, CDC25C, JMJD1C, FBXL13, SEMA5A, TMEM44, CDC37, SCUBE3, TCF24, DNAJC13, STAC2, LIX1L, ATP2A3, PPP2R3A, REEP1, KMT2A, PKIA, ST20-MTHFS, TMDD1, AK1,
MYDGF, AP3B2, RRAGC, PLPP1, KCTD8, FAM90A17, FAM90A16, FAM90A9, FAM90A8, FAM90A18, KLK13, TWIST2, VCX2, NTSR1, HGSNAT, H1-10, FEZF2, PPP3R2, NXPH4, TUBA1C, MYBL1, TMEM178B, HS3ST6, ZNF665, HRK,
MAP4K5, TCEA3, MPST, CNOT4, GAMT, NKIRAS1, AAMP, TTL, PRSS12, GOLGA8G, KIAA0930, SLC27A6, BNIP2, MACROD1, PITX1, ENPP5, POMC, APOA1, MAGEA6, ARID3C, TMEM143, ANKS1A, GNG7, GSKIP, SLC39A1,
METTL21A, TTLL9, DUSP15, CYP4F22, NAB2, LMX1A, SMIM38, ILDR2, CASTOR1, EXOC2, GARRE1, SSR1, YWHAG, RBM15, DNAJB2, CBX4, ELOVL4, MAEL, GAB3, INSR, MYO5C, PSMA7, ZNF415, TMEM88, KCNT2,
SNX16, VIL1, ST14, CRAT, ESPN, AMIGO1, TIAL1, MOGAT2, ASB10, KISS1R, ANKRD62, TNFRSF4, ISG20L2, BAIAP2, KALRN, KCNAB3, MIA3, HERC5, EPHB6, ANKDD1A, SPOPL, GAB2, ELOVL2, KCNA6, HIVEP3,
NUCB2, NBEAL2, HCN2, COL9A2, PLPP4, GOLGA8K, PTRH1, KDM3B, TTLL10, CBFA2T2, PAX1, C1QL1, HOXB2, SLC7A6, CYLD, SYDE1, BEND4, FGFR1, FAM110D, RPS6KA3, CD248, SCN4B, TMEM263, RNF103-CHMP3, TEDC1,
PEDS1-UBE2V1, JAG1, CCAR1, MILR1, RNFT2, TNFRSF21, MSANTD3-TMEFF1, WASHC1, EPHB2, DCAF11, TCF7L1, GAREM1, L1CAM, SOX21, VAV2, PPP1R12C, MAP3K3, ERG, DSEL, CFAP418, TP53BP2, NUTF2, CERS6, RAB1A, RHPN2,
BHLHE22, JPT2, HDAC4, POLD1, APIP, ANKRD30A, ERVMER34-1, TMEM132B, TSPAN17, TRIM65, ATP6V0A2, GNPNAT1, KCNIP3, SUCLG2, IMPA2, CYBC1, SERPINE2, TOP1MT, PPP4C, SOX5, NECAB2, ARAP3, FAM50A, PIAS1, CC2D1B,
EPHX3, ZNF888, NUDT8, FGF18, DENND3, IFNL3, CUX2, TONSL, KRTCAP3, MRPS34, NKX1-2, WASF1, YPEL5, HES3, FEM1C, SLC25A17, GPR180, ZNF616, PPIA, KANSL1, AKR7A2, TMCC2, CATSPERG, FAM81A, SLC24A3,
DNAH3, CCDC116, ABL1, CHST12, TPTEP2-CSNK1E, RAB5C, ERC2, STBD1, VWCE, HAND2, SPESP1, SLC29A2, PRTG, FAM20C, MCAM, RDH10, RGL2, INPP5A, RNF144A, RHOT2, C1QL3, HNRNPC, SOX17, RECQL4, INHBB,
NHSL2, CPEB2, BEND6, FOXI2, EIF4E1B, BCL11B, RNF24, HMX3, SPMIP4, HOOK1, H2AX, PPP1R14B, ATP6V0C, PAPSS2, HEY1, CIMAP1B, IRAK1, LRRC32, FOXP4, HERC3, RASAL1, CLASP1, ARPC5, PLIN3, PNMA2,
NRG4, DPEP3, KLF14, ZNF316, ZFAND3, VPS54, MCUR1, CISD3, PLAGL2, CORO2A, ADAM11, SLCO4A1, SOBP, NCCRP1, ABHD8, ADAM19, FHIP1A, AXL, IRX4, SREBF2, WWP2, CDK5R2, ABCC8, KSR1, KCNT1,
WNT11, C2CD5, PCBD2, TNNI2, NLGN2, C5, DGKK, THOC6, XXYLT1, PHF21B, CMBL, FAM110A, SURF4, CIART, KLHL29, ALDH4A1, NADK2, SIK3, CACUL1, DUSP12, CLDN3, ADCY2, ABHD12, DEAF1, TADA3,
OSGIN1, REEP4, SETD3, BARHL2, OGFRL1, ABCB9, ZNF281, NEUROG3, MYEF2, SLC12A1, SYNGR2, LINGO3, ATXN7L2, NACAD, TIGD3, TMEM134, NBPF10, COL8A2, RNF122, FIGNL2, APH1A, H2AB2, MUC1, DCAF15, CRACDL,
AKAIN1, YKT6, ZNF761, ENG, EN1, TRIB1, CENPX, SLC34A3, PHPT1, RRBP1, RFX1, ENC1, DDX43, KCNQ3, GPR50, GOLGA8R, GOLGA8O, ASAP2, FBXW5, POGLUT3, RBMXL1, KYAT3, EFNA5, ARHGAP26, DCTD,
ALPP, FOXA1, RCAN2, DPP8, TRAPPC1, CNTROB, JUND, GDF15, RAPGEF5, DSC3, SAPCD2, HOXD8, CYTH2, FTH1, GDF6, NALCN, FAM193B, CA7, PRR5, SVBP, NDST3, SHISA8, CIZ1, MYRF, ZNF511-PRAP1,
ANAPC2, ADRA1A, DENND1B, ADAMTS17, SHOX2, PIK3C2A, ACTL6B, SRSF2, SNX6, ZDHHC23, ZAR1, DIPK1A, GSPT1, EFHD2, ARNT2, MRGPRF, CYFIP2, PILRA, ECD, HSD11B2, WNT7B, ITGA2, CKS1B, SRSF12, EVA1B,
MAP4, XYLT2, EHD4, GPR146, PDGFA, ADCY9, RNF19B, BLACAT1, DIXDC1, TPGS1, NDUFAF8, CDAN1, PPP2R2D, NFX1, RANBP3, ANKLE2, MAP7, MNX1, DESI2, PIP4P2, VAV3, LMNB2, KIF17, GPR153, EBPL,
LGALS7B, GRIA3, ATP9B, CCND2, SMIM14, KIF13A, MTA3, NTF4, MYLIP, SYT2, LRCH4, IRX1, TRIM24, RMC1, TMEM220, ZNF641, NKAIN1, PPP1R3G, ZFP62, RELCH, SNX30, SYNCRIP, PABIR3, EFR3B, RHOG,
SCUBE1, IDH2, BHLHE23, TSPAN14, SKAP1, ZNF83, PELI1, NAA10, ARHGAP4, ADAMTS8, WDR77, FHOD1, MTCL1, LONRF2, KIF1C, NLRP3, SNCB, ENOPH1, LRRC8E, SOAT2, PAG1, PACS1, RC3H1, MLEC, TMEM47,
PTPN3, PALM2AKAP2, SLITRK1, TRAK1, HOXC12, ACD, FZR1, POFUT1, MAST3, BRI3BP, WHRN, AJAP1, RCOR1, NOTCH2NLC, KYAT1, MVB12B, SSTR4, UNC119, AMELY, AMN1, KCNB2, ICA1, FBXO39, FRMPD1, QSER1,
KCNC1, LRRC20, BCAS4, LMAN1, PLK3, KIF19, TMTC2, CHST8, USP27X, LGI2, IRF2BPL, GTF2A1, FAM3A, PHC2, TMED8, ELF2, CBL, GINS1, HHIPL1, ARHGEF3, CUL7, PTPRS, SERPINB1, FUNDC1, PRDX3,
ERAS, PXDC1, KLK1, YWHAH, CAMKV, NUDT12, ACTA1, RTL8A, NUMBL, RINL, SEMA4A, PSTPIP2, PBX3, S100A7A, FOXD3, TMEM170B, RAB31, ICAM5, LMX1B, PCGF1, IQCC, BMPR2, ACAP3, ADSS1, STOX2,
IGSF9B, AKIRIN1, DNMT1, BRMS1L, DNAH2, DOT1L, FREM3, ALKBH2, RUNX1T1, IQGAP2, IFT54, PDCD7, PRMT2, MMD, GABRA6, AHDC1, PAPPA, SLC41A1, FAM124A, SMIM17, GPR139, RALB, DCAF12, CRELD1, MMP17,
ATP6V0A1, TLE7, AIF1L, SPIRE1, FZD9, CHCHD10, METTL25B, TRPM2, NEDD4L, NSD3, BARHL1, PRLHR, LOX, MED15, ZYG11B, PRELID1, RAB24, STYXL1, LYSMD4, NDFIP1, GPATCH1, GLIPR2, TMEM276-ZFTRAF1, MSL1, SGPL1,
MYPOP, PTPRCAP, KPNA4, HSF1, EPS15L1, PAIP1, NELL1, SAMD10, DOCK11, CAMK1, SETD2, RHOC, ARMCX5-GPRASP2, CD27, POLR3C, TK1, HHATL, MSANTD2, RASD1, CERCAM, PLAAT5, DNAJA1, APTX, TNNI3, PNMA1,
TCEA1, RADIL, D2HGDH, ENPP6, EIF4E3, RAB2A, ANO10, ASGR1, GIT2, COL1A2, NETO2, COG2, RBX1, CADPS, KMT2B, S100A13, EML4, HS3ST2, ORC4, PABPC1L2A, RAB33A, GPC2, NDEL1, UBE2W, BID,
LY6G6F, KDM4B, MED6, CSNK1D, CACNG2, ATL3, PRRC1, SHC1, NUP62, PDLIM1, CCDC71, MAGEL2, MTHFR, LDLRAP1, METAP2, TTYH2, IQANK1, ERLN, EPHA7, FNIP1, HMG20B, BCL3, MAPK8IP1, PCBP3, UBAC1,
ABO, RASGEF1A, RTKN2, PAPSS1, NFATC1, ZSCAN18, MANF, PLD2, ZNF653, TRIM37, SLC52A2, RGS17, ZNF677, NYAP1, DCAF12L1, KRABD3, ACE, RSPO4, MSRB3, RAI14, PPHLN1, YAF2, REEP6, DAZAP1, MARK1
